Organism: Sus scrofa
Source: Gene Ontology annotations
Aspect: biological process
Further genes annotated only to more specific terms: 823
Evidence codes: IEA electronic annotation

Genes annotated directly: involved in, IEA (32):
AGER, BMP10, BMP2, BMP7, CCN1, CCN3, CD4, CD40, CRB2, DRD2, EMILIN2, EPHB2, EREG, IL33, IL34, IL6, IRF4, ISG15, KDM1A, KLRK1, LCK, LIF, MALT1, MTOR, NOTCH1,
PIK3CD, RUNX1, STAT3, TEK, TNFRSF11A, TRADD, ZBTB16

GO term: positive regulation of multicellular organismal process
Any process that activates or increases the frequency, rate or extent of an organismal process, any of the processes pertinent to the function of an organism above the cellular level; includes the integrated processes of tissues and organs.
Identifier: GO:0051240
Synonyms: up regulation of multicellular organismal process; up-regulation of multicellular organismal process; upregulation of multicellular organismal process
Parent terms: is a positive regulation of biological process; is a regulation of multicellular organismal process
Regulates: positively regulates multicellular organismal process
Child terms with annotated genes: positive regulation of cytokine production (276); positive regulation of tolerance induction (1); positive regulation of epithelial to mesenchymal transition (35); positive regulation of very-low-density lipoprotein particle remodeling (1); positive regulation of lipoprotein particle clearance (3); positive regulation of muscle hypertrophy (11); positive regulation of muscle adaptation (4); positive regulation of nervous system process (12); positive regulation of heat generation (4); positive regulation of gonadotropin secretion (2); positive regulation of mammary gland epithelial cell proliferation (2); positive regulation of tissue remodeling (1); positive regulation of leukotriene production involved in inflammatory response (1); positive regulation of multicellular organism growth (9); positive regulation of embryonic development (9); positive regulation of hair cycle (2); positive regulation of keratinocyte differentiation (16); positive regulation of ossification (30); positive regulation of bone resorption (8); positive regulation of vasoconstriction (13); positive regulation of muscle contraction (22); positive regulation of organ growth (13); positive regulation of behavior (7); positive regulation of muscle organ development (12); positive regulation of coagulation (14); positive regulation of cell activation (186); positive regulation of corticotropin secretion (4); positive regulation of hair follicle development (9); positive regulation of nervous system development (107); positive regulation of respiratory burst involved in inflammatory response (1); positive regulation of ovulation (2); positive regulation of digestive system process (6); positive regulation of cartilage development (13); positive regulation of cardiac endothelial to mesenchymal transition (1); positive regulation of adiponectin secretion (1); positive regulation of mucus secretion (2); positive regulation of hepatocyte differentiation (1); positive regulation of high-density lipoprotein particle assembly (1); positive regulation of kidney development (4); positive regulation of branching involved in ureteric bud morphogenesis (11); positive regulation of animal organ morphogenesis (12); positive regulation of cold-induced thermogenesis (58); positive regulation of transport across blood-brain barrier (1); positive regulation of amyloid-beta clearance (2); positive regulation of relaxation of muscle (1); positive regulation of trophoblast cell migration (4); positive regulation of lung ciliated cell differentiation (3); positive regulation of stem cell population maintenance (5); positive regulation of sperm capacitation (4); positive regulation of fear response (2); positive regulation of lactation (1); positive regulation of blood circulation (16); positive regulation of histamine secretion by mast cell (4); positive regulation of hemopoiesis (85); positive regulation of respiratory gaseous exchange (3); positive regulation of vasculature development (91); positive regulation of adipose tissue development (6); positive regulation of lung alveolus development (1); positive regulation of cardiocyte differentiation (8); positive regulation of epithelial tube formation (5)
